# TG(18:1(9Z)/20:3(5Z,8Z,11Z)/20:2n6)

Organism: Homo sapiens
Source: Harmonizome dataset HMDB Metabolites of Enzymes
Set type: metabolite
Association: protein-metabolite associations by manual literature curation
Measurement: association by literature curation

Genes (34):
- MGLL (monoglyceride lipase)
- LPL (lipoprotein lipase)
- CES1 (carboxylesterase 1)
- CEL (carboxyl ester lipase)
- PNLIPRP2 (pancreatic lipase related protein 2 (gene/pseudogene))
- APOE (apolipoprotein E)
- MOGAT3 (monoacylglycerol O-acyltransferase 3)
- SLC27A1 (solute carrier family 27 member 1)
- CPT1B (carnitine palmitoyltransferase 1B)
- DGAT2 (diacylglycerol O-acyltransferase 2)
- LIPE (lipase E, hormone sensitive type)
- APOB (apolipoprotein B)
- MOGAT1 (monoacylglycerol O-acyltransferase 1)
- APOA4 (apolipoprotein A4)
- CD36 (CD36 molecule (CD36 blood group))
- PNLIPRP1 (pancreatic lipase related protein 1)
- APOA5 (apolipoprotein A5)
- LIPG (lipase G, endothelial type)
- PLB1 (phospholipase B1)
- CPT1A (carnitine palmitoyltransferase 1A)
- LIPF (lipase F, gastric type)
- PNPLA3 (patatin like domain 3, 1-acylglycerol-3-phosphate O-acyltransferase)
- CPT2 (carnitine palmitoyltransferase 2)
- PNPLA4 (patatin like domain 4, phospholipase and triacylglycerol lipase)
- APOC3 (apolipoprotein C3)
- APOA1 (apolipoprotein A1)
- P4HB (prolyl 4-hydroxylase subunit beta)
- MTTP (microsomal triglyceride transfer protein)
- PNLIP (pancreatic lipase)
- DGAT1 (diacylglycerol O-acyltransferase 1)
- MOGAT2 (monoacylglycerol O-acyltransferase 2)
- LIPC (lipase C, hepatic type)
- CETP (cholesteryl ester transfer protein)
- LIPA (lipase A, lysosomal acid type)

Link: http://www.hmdb.ca/metabolites/HMDB49948
